Organism: Sus scrofa
Source: Gene Ontology annotations
Aspect: biological process
Evidence codes: IEA electronic annotation

Genes annotated directly (1):
- CDH3 (cadherin 3): involved in, IEA

GO term: hair follicle maturation
A developmental process, independent of morphogenetic (shape) change, that is required for a hair follicle to attain its fully functional state.
Identifier: GO:0048820
Parent terms: is a hair cycle process; is a anatomical structure maturation; part of hair follicle development
